Organism: Homo sapiens
Source: miEAA, miRTarBase mature

microRNAs (45):
hsa-miR-1180-5p hsa-miR-4699-5p hsa-miR-5586-3p hsa-miR-4275 hsa-miR-6891-5p hsa-miR-4662b hsa-miR-4477b hsa-miR-6512-5p hsa-miR-5003-3p hsa-miR-4428 hsa-miR-548x-3p hsa-miR-4426 hsa-miR-98-5p hsa-miR-548aq-3p hsa-miR-548f-3p hsa-miR-548s hsa-miR-548o-3p hsa-miR-944 hsa-miR-4647 hsa-miR-557 hsa-miR-132-3p hsa-miR-4714-3p hsa-miR-507 hsa-miR-1323 hsa-miR-3680-3p
hsa-miR-3615 hsa-miR-548e-3p hsa-miR-548ae-3p hsa-miR-548av-3p hsa-miR-338-5p hsa-miR-3173-3p hsa-miR-500a-3p hsa-miR-26b-5p hsa-miR-548aj-3p hsa-miR-548ar-3p hsa-miR-7114-3p hsa-miR-6816-3p hsa-miR-450b-5p hsa-miR-505-5p hsa-miR-31-5p hsa-miR-3619-3p hsa-miR-548a-3p hsa-miR-324-3p hsa-miR-548az-3p hsa-miR-767-5p

microRNA set: SPRY1
